EIF5B
Homo sapiens, Harmonizome dataset NURSA Protein-Protein Interactions

eukaryotic translation initiation factor 5B. Accurate initiation of translation in eukaryotes is complex and requires many factors, some of which are composed of multiple subunits. The process is simpler in prokaryotes which have only three initiation factors (IF1, IF2, IF3). Two of these factors are conserved in eukaryotes: the homolog of IF1 is eIF1A and the homolog of IF2 is eIF5B. This gene encodes eIF5B. Factors eIF1A and eIF5B interact on the ribosome along with other initiation factors and GTP to position the initiation methionine tRNA on the start codon of the mRNA so that translation initiates accurately. [provided by RefSeq, Jul 2008] (NCBI Entrez Gene Database, 9669)

Link: http://www.ncbi.nlm.nih.gov/gene/9669
Set type: interacting protein
Association: protein-protein associations by co-occurrence of proteins in complexes recovered using IP-MS
Measurement: protein complex by immuno-precipitation followed by mass spectrometry

Genes (1):
- GTF2H4 (general transcription factor IIH subunit 4)
